Organism: Macaca mulatta
Source: Gene Ontology annotations
Aspect: biological process
Evidence codes: IEA electronic annotation

Genes annotated directly (1):
- NME7 (NME/NM23 family member 7): involved in, IEA

Further genes annotated to more specific terms (6):
- CKAP5 (cytoskeleton associated protein 5)
- DCTN1 (dynactin subunit 1)
- GIT1 (GIT ArfGAP 1)
- LOC720054 (heat shock 70 kDa protein 1A)
- MECP2 (methyl-CpG binding protein 2)
- PAK1 (p21 (RAC1) activated kinase 1)

GO term: regulation of microtubule nucleation
Any process that modulates the rate, frequency or extent of microtubule nucleation. Microtubule nucleation is the 'de novo' formation of a microtubule, in which tubulin heterodimers form metastable oligomeric aggregates, some of which go on to support formation of a complete microtubule. Microtubule nucleation usually occurs from a specific site within a cell.
Identifier: GO:0010968
Parent terms: is a regulation of microtubule polymerization
Regulates: regulates microtubule nucleation
Child terms with annotated genes: positive regulation of microtubule nucleation (6)
